# positive regulation of hair follicle development

Organism: Sus scrofa
Source: Gene Ontology annotations
Aspect: biological process
Evidence codes: IEA electronic annotation

Any process that activates or increases the frequency, rate or extent of hair follicle development.

Genes annotated directly: involved in, IEA (6):
FOXN1 HPSE KRT17 NUMA1 TNF TRADD

Further genes annotated to more specific terms (3):
GAL, TGFB2, WNT5A

Identifier: GO:0051798
Synonyms: up regulation of hair follicle development; up-regulation of hair follicle development; upregulation of hair follicle development
Parent terms: is a positive regulation of developmental process; is a positive regulation of multicellular organismal process; is a regulation of hair follicle development
Regulates: positively regulates hair follicle development
Child terms with annotated genes: positive regulation of hair follicle maturation (3)
